Organism: Caenorhabditis elegans
Source: WormBase phenotype annotations

Genes whose perturbation gives this phenotype (10):
- dpy-2 (Cuticle collagen dpy-2): (allele) WBPaper00000465
- dpy-3 (Nematode cuticle collagen N-terminal domain-containing protein): (allele) WBPaper00000465
- dpy-7 (Cuticle collagen dpy-7): (allele) WBPaper00000465
- dpy-8 (Nematode cuticle collagen N-terminal domain-containing protein): (allele) WBPaper00000465; (allele) WB:WBVar00242678
- rol-1 (Nematode cuticle collagen N-terminal domain-containing protein): (allele) WBPaper00000465
- rol-3 (Protein roller-3): (allele) WBPaper00000465; (allele) WBPaper00001474
- rol-8 (Cuticle collagen 6): (allele) WBPaper00000906
- sqt-1 (Cuticle collagen sqt-1): (allele) WBPaper00000465; (allele) WBPaper00000906
- sqt-3 (Collagen triple helix repeat protein;Cuticle collagen 1): (allele) WBPaper00000465; (allele) WBPaper00061301; (allele) WB:WBVar00242684
- T14B4.19 (Tantalus domain-containing protein): (allele) WBPaper00000465; (allele) WB:WBVar00054207

Phenotype: left handed roller
The body of the animal rotates around its long axis as the animal moves, causing the animal to move in a circular pattern in the left-handed direction. In liquid media, wave propogation is helical rather than planar.
Identifier: WBPhenotype:0000501
Parent terms: is a roller
